GO term: peptidyl-arginine methylation, to symmetrical-dimethyl arginine
Species: Mus musculus
Database: Gene Ontology annotations
Description: The process of methylation of peptidyl-arginine to form peptidyl-N(omega),N'(omega)-dimethyl-L-arginine.
Identifier: GO:0019918
Parent terms: is a peptidyl-arginine omega-N-methylation
Aspect: biological process
Evidence codes: ISO sequence orthology; ISS sequence or structural similarity

Genes annotated directly (1):
- Ndufaf7 (NADH:ubiquinone oxidoreductase complex assembly factor 7): involved in, ISS; ISO
